Organism: Caenorhabditis elegans
Source: WormEnrichr library Coexpression Predicted GO Molecular Function 2018
Set type: genes predicted for the term from their co-expression with genes already linked to it

Genes (95):
- ctsa-2 (Carboxypeptidase)
- kin-2 (cAMP-dependent protein kinase regulatory subunit)
- F56F10.1 (Putative serine protease F56F10.1)
- lev-11 (Levamisole resistant protein 11;Tropomyosin;Tropomyosin isoforms a/b/d/f;Tropomyosin isoforms c/e)
- cpna-1 (Copine family protein 1)
- mct-4 (MFS domain-containing protein;Major facilitator superfamily (MFS) profile domain-containing protein)
- inx-16 (Innexin-16)
- men-1 (Malic enzyme)
- mbl-1 (Muscleblind-like protein)
- lin-14 (Protein lin-14)
- saeg-1 (Suppressor of activated egl-4 protein 1)
- ctsa-3.1 (Serine carboxypeptidase ctsa-3.1)
- aco-2 (putative aconitate hydratase, mitochondrial)
- haf-4 (ABC-type antigen peptide transporter)
- camt-1 (Calmodulin-binding transcription activator homolog 1)
- eppl-1 (Ethanolamine-phosphate phospho-lyase homolog 1)
- vha-16 (V-type proton ATPase subunit)
- R07E3.1 (Papain family cysteine protease;Pept_C1 domain-containing protein)
- hif-1 (Hypoxia-inducible factor 1;PAS domain-containing protein)
- itr-1 (Inositol 1,4,5-trisphosphate receptor itr-1)
- haf-9 (ABC-type antigen peptide transporter)
- gck-3 (Germinal center kinase 3)
- Y47G6A.5 (Tyrosine-protein kinase)
- gldc-1 (Glycine cleavage system P protein)
- eat-17 (Rab GTPase-activating protein eat-17)
- pgp-3 (Multidrug resistance protein pgp-3)
- tub-2 (Tubby C-terminal domain-containing protein)
- pcp-3 (Peptidase S28)
- F22E12.1 (BPTI/Kunitz inhibitor domain-containing protein)
- csq-1 (Calsequestrin)
- mca-2 (Calcium-transporting ATPase)
- B0303.11 (Solute carrier family 12 protein B0303.11)
- tat-2 (Phospholipid-transporting ATPase)
- tdo-2 (Tryptophan 2,3-dioxygenase)
- Y70G10A.3 (Solute carrier organic anion transporter family member)
- sec-23 (Protein transport protein SEC23)
- cest-26 (Carboxylic ester hydrolase)
- glna-1 (glutaminase)
- ZC434.9 (ShKT domain-containing protein)
- nep-2 (Neprilysin-2)
- pde-6 (Phosphodiesterase;putative 3',5'-cyclic phosphodiesterase pde-6)
- C14H10.3 (Pyridoxal-dependent decarboxylase domain-containing protein 1)
- klp-4 (Kinesin motor domain-containing protein)
- sma-10 (Leucine-rich repeats and immunoglobulin-like domains protein sma-10)
- C18B2.5 (G domain-containing protein)
- ipgm-1 (2,3-bisphosphoglycerate-independent phosphoglycerate mutase)
- abt-4 (ABC transporter domain-containing protein)
- bcat-1 (Branched-chain-amino-acid aminotransferase, cytosolic)
- AC3.5 (Aminopeptidase;Aminopeptidase-like protein AC3.5)
- gly-5 (Polypeptide N-acetylgalactosaminyltransferase 5)
- par-1 (Serine/threonine-protein kinase par-1)
- glt-1 (Excitatory amino acid transporter)
- K02F3.2 (putative calcium-binding mitochondrial carrier K02F3.2)
- Y92H12A.2 (E3 ubiquitin-protein ligase;HECT-type E3 ubiquitin transferase)
- dapk-1 (Death-associated protein kinase dapk-1;non-specific serine/threonine protein kinase)
- dlk-1 (Mitogen-activated protein kinase kinase kinase dlk-1)
- mrp-1 (ABC-type glutathione-S-conjugate transporter)
- mop-25.1 (Mo25 family protein)
- bar-1 (Beta-catenin/armadillo-related protein 1)
- mct-3 (Major facilitator superfamily (MFS) profile domain-containing protein)
- zyx-1 (Zyxin)
- vha-11 (V-type proton ATPase subunit C)
- azin-1 (AntiZyme INhibitor;Antizyme inhibitor 1;BRCA1)
- unc-54 (Myosin-4)
- pept-3 (Peptide transporter 3)
- rack-1 (Small ribosomal subunit protein RACK1)
- dhcr-24 (Delta(24)-sterol reductase;Delta(24)-sterol reductase homolog dhcr-24)
- kcc-1 (K+/Cl-Cotransporter;Solute carrier family 12 member 6)
- vha-6 (V-type proton ATPase 116 kDa subunit a 3)
- tpa-1 (Protein kinase C-like 1)
- exc-15 (NADP-dependent oxidoreductase domain-containing protein)
- vha-5 (V-type proton ATPase 116 kDa subunit a 2)
- got-1.2 (Aspartate aminotransferase, cytoplasmic)
- mca-3 (Calcium-transporting ATPase)
- hda-4 (Histone deacetylase 4)
- C38H2.2 (Glycoprotein-N-acetylgalactosamine 3-beta-galactosyltransferase 1)
- kcc-2 (K+/Cl-Cotransporter)
- alh-6 (Aldehyde dehydrogenase domain-containing protein;L-glutamate gamma-semialdehyde dehydrogenase)
- tax-6 (Serine/threonine-protein phosphatase 2B catalytic subunit)
- vglu-2 (Major facilitator superfamily (MFS) profile domain-containing protein)
- trak-1 (HAP1 N-terminal domain-containing protein)
- ketn-1 (Kettin homolog)
- prdh-1 (Proline dehydrogenase 1, mitochondrial)
- Y32F6A.4 (Amino acid transporter transmembrane domain-containing protein)
- sma-5 (Mitogen-activated protein kinase sma-5;Protein kinase domain-containing protein)
- abt-2 (ABC transporter domain-containing protein)
- nhx-8 (Sodium/hydrogen exchanger)
- pcp-1 (Putative serine protease pcp-1)
- elo-3 (Putative fatty acid elongase 3)
- eps-8 (SAM domain-containing protein;SH3 domain-containing protein)
- gon-1 (A disintegrin and metalloproteinase with thrombospondin motifs gon-1;Peptidase M12B domain-containing protein)
- fshr-1 (G-protein coupled receptors family 1 profile domain-containing protein)
- ace-2 (Carboxylic ester hydrolase)
- unc-82 (Protein kinase domain-containing protein)
- pde-4 (Phosphodiesterase;putative 3',5'-cyclic-AMP phosphodiesterase pde-4)

Set: potassium-transporting ATPase activity (GO:0008556)
